Organism: Mus musculus
Source: RegNetwork

Targets (367):
0610030E20Rik, 4930503E14Rik, Ace, Acvr1b, Adcy6, Adrb3, Aebp2, Agtpbp1, AI597479, Akap14, Amigo2, Ank3, Anks1b, Apba1, Apbb1, Apc, Arap2, Arid2, Ark2n, Arl4a, Arrdc3, Asgr1, Atad2b, Atp2b2, AW554918,
Axin2, Axl, AY761184, Bahd1, BC017647, Bnc2, Braf, Btbd1, Btf3l4, Btg3, Bzw1, Calu, Camk2g, Card6, Cbx1, Cbx4, Ccnc, Ccpg1, Cct2, Cd2ap, Cd79b, Cda, Cdc25a, Cdc37l1, Cdk9,
Ceacam14, Celf1, Celf2, Cep15, Cep68, Ces1a, Chchd1, Chchd4, Chd3, Ciz1, Cks1b, Cldn12, Clec12b, Clock, Clspn, Clvs2, Cnnm1, Coa3, Col6a4, Col8a1, Cops4, Coq10b, Creb1, Csde1, Csmd1,
Csmd2, Csnk1a1, Ctcfl, Cxcl12, Cyld, D5Ertd579e, Dab1, Dach1, Dcx, Def6, Dicer1, Dimt1, Dixdc1, Dlc1, Dnajb11, Dnajc5b, Dnd1, Dock8, Dscam, Dtx3, E330018D03Rik, Efcab5, Eif4g2, Elavl4, Endod1,
Epn1, Eps15, Eya2, Fam120c, Fam53a, Fbln7, Fbxl3, Fbxo38, Fgfrl1, Fjx1, Fli1, Flot1, Frk, Furin, Gabarap, Gabrb2, Gas2l3, Gldc, Gm11992, Gm7334, Gpc4, Gpr173, Gpr45, Gramd4, Grm5,
Grpr, Gse1, Hdac2, Hdac9, Hmbox1, Hmox2, Hnrnpa2b1, Hook3, Hoxa3, Hoxc4, Hp1bp3, Hsph1, Ide, Il1f10, Insig2, Insr, Ipmk, Irak1, Itgae, Kcnb2, Kcnmb2, Kctd11, Kdm2a, Kdm3b, Kidins220,
Klhl41, Kremen1, Lamp2, Lats1, Lce3a, Ldlrad4, Lhx2, Lpl, Lpp, Lratd1, Lrrc3, Lrrc58, Ltb4r2, Maf1, Mageb5, Map10, Map3k1, Mapk1ip1l, Mapre1, Marcks, Mef2c, Memo1, Mfap4, Mgat4a, Mindy1,
Mlec, Mll2, Mospd2, Msl2, Msl3, Mycbp2, Mycn, Myog, Nav1, Nde1, Necab1, Nek7, Net1, Neurod1, Neurog1, Nf2, Nipa1, Nkx2-5, Npm1, Nrbp1, Nrf1, Ntpcr, Opa1, Opn5, Orc5,
Pafah1b1, Pard3b, Patj, Pbx1, Pcdh17, Pcdh8, Pcmtd1, Pdap1, Pdik1l, Pdp1, Phlpp2, Pip4k2b, Pld6, Pnma1, Ppic, Ppm1d, Ppp1r18, Ppp1r3f, Ppp1r9a, Ppp4r3a, Prpf38b, Prpf4b, Prrx1, Ptbp2, Pten,
Ptpn20, Ptprt, Qrfprl, R3hdm2, Rab33b, Rad54l2, Rasip1, Rbm4, Rc3h2, Rexo1, Rgs10, Rin2, Rlim, Rmnd5a, Rnf38, Rnf6, Rpgrip1l, Rps6kl1, Rrm1, Rsf1, Rtl3, Rtl6, Rtn4, Satl1, Scai,
Scn1a, Scn2a, Scnn1g, Sec24a, Secisbp2l, Sema5b, Senp7, Set, Sh3bp5l, Shkbp1, Shroom3, Siah2, Sike1, Sis, Skap1, Slc1a4, Slc23a2, Slc4a11, Slc4a7, Slfn5, Smad7, Smc6, Snx25, Sox2, Sp4,
Spag9, Sptbn1, Srpra, Srrm1, Srsf10, Srsf11, Srsf3, Ssbp2, Stap1, Stk38l, Stoml1, Strip2, Sumf1, Surf4, Syap1, Sybu, Syncrip, Syne1, Synpo, Syt4, Tanc1, Tardbp, Tbl1xr1, Tceanc2, Tcn2,
Tfap2b, Tgs1, Thap11, Thrap3, Tiam2, Timcc, Tmem121, Tmem163, Tmem167b, Tmem74b, Tnpo3, Tnrc6a, Tnrc6b, Tor1aip1, Trhde, Trim25, Trim33, Trim37, Trim72, Trip4, Tssc4, Uba7, Ube2d1, Ubfd1, Ugcg,
Ugt1a1, Ugt1a10, Ugt1a2, Ugt1a5, Ugt1a6a, Ugt1a6b, Ugt1a7c, Ugt1a9, Ugt8a, Uimc1, Unc45b, Uqcr10, Usp3, Usp33, Usp45, Usp47, Uspl1, Uty, Vldlr, Vps8, Wbp11, Wdr82, Xpo1, Ypel2, Ythdc2,
Zbtb2, Zbtb33, Zbtb34, Zbtb4, Zc3h12d, Zc3h14, Zfc3h1, Zfhx3, Zfp148, Zfp36l2, Zfp385b, Zfp503, Zfp644, Zfp866, Zfp90, Zkscan4, Zkscan8

Regulator: mmu-miR-292-5p
